Organism: Homo sapiens
Source: Rat Genome Database disease ontology annotations
Evidence codes: EXP inferred from experiment; IAGP association of genotype and phenotype; ISO sequence orthology; ISS sequence or structural similarity

Genes annotated directly (98):
- NDUFAF8 (NADH:ubiquinone oxidoreductase complex assembly factor 8): IAGP from ClinVar PMID:25741868
- MGME1 (mitochondrial genome maintenance exonuclease 1): EXP from CTD PMID:23313956
- TWNK (twinkle mtDNA helicase): IAGP from ClinVar PMID:11431692; IAGP from ClinVar PMID:18971204; IAGP from ClinVar PMID:25741868; 1 more
- YARS2 (tyrosyl-tRNA synthetase 2): IAGP from ClinVar PMID:28812649
- EARS2 (glutamyl-tRNA synthetase 2, mitochondrial): IAGP from ClinVar PMID:25741868
- GSTP1 (glutathione S-transferase pi 1): EXP from CTD PMID:30673822
- EIF2B3 (eukaryotic translation initiation factor 2B subunit gamma): IAGP from ClinVar PMID:25741868
- HMGCS2 (3-hydroxy-3-methylglutaryl-CoA synthase 2): IAGP from ClinVar PMID:25741868
- POLGARF (POLG alternative reading frame): IAGP from ClinVar PMID:16621917; IAGP from ClinVar PMID:25462018
- MAP1LC3B (microtubule associated protein 1 light chain 3 beta): EXP from CTD PMID:30673822
- MT-ND1 (mitochondrially encoded NADH dehydrogenase 1): IAGP from ClinVar; IAGP from ClinVar PMID:10976107; IAGP from ClinVar PMID:11479733; 3 more
- COX20 (cytochrome c oxidase assembly factor COX20): IAGP from ClinVar PMID:25741868
- MT-TV (mitochondrially encoded tRNA valine): IAGP from ClinVar PMID:15320572; IAGP from ClinVar PMID:31965079
- UQCRFS1 (ubiquinol-cytochrome c reductase, Rieske iron-sulfur polypeptide 1): ISS from MouseDO
- IDH2 (isocitrate dehydrogenase (NADP(+)) 2): IAGP from ClinVar PMID:25741868
- MT-TY (mitochondrially encoded tRNA tyrosine): IAGP from ClinVar PMID:11071502; IAGP from ClinVar PMID:11756614
- WARS2 (tryptophanyl tRNA synthetase 2, mitochondrial): IAGP from ClinVar PMID:25741868
- ABCB7 (ATP binding cassette subfamily B member 7): IAGP from ClinVar PMID:25741868
- HADHB (hydroxyacyl-CoA dehydrogenase trifunctional multienzyme complex subunit beta): IAGP PMID:8651282
- MT-TS2 (mitochondrially encoded tRNA serine 2 (AGU/C)): IAGP from ClinVar PMID:25741868
- TK2 (thymidine kinase 2): IAGP from ClinVar; IAGP from ClinVar PMID:12493767; IAGP from ClinVar PMID:12655576; 32 more
- MT-TT (mitochondrially encoded tRNA threonine): IAGP from ClinVar PMID:1645537
- NDUFAF6 (NADH:ubiquinone oxidoreductase complex assembly factor 6): IAGP from ClinVar PMID:25741868
- PUS1 (pseudouridine synthase 1): IAGP from ClinVar PMID:25741868
- CAMK2A (calcium/calmodulin dependent protein kinase II alpha): EXP from CTD PMID:30673822
- COQ2 (coenzyme Q2, polyprenyltransferase): IAGP from ClinVar PMID:25741868
- SOD2 (superoxide dismutase 2): EXP from CTD PMID:9917329
- MT-ND3 (mitochondrially encoded NADH dehydrogenase 3): IAGP from ClinVar; IAGP from ClinVar PMID:11456298
- SLC25A4 (solute carrier family 25 member 4): IAGP from ClinVar PMID:25741868; ISO PMID:10220377
- SCO1 (synthesis of cytochrome C oxidase 1): EXP from CTD PMID:17182746
- AGK (acylglycerol kinase): IAGP from ClinVar PMID:25741868
- MT-TH (mitochondrially encoded tRNA histidine): IAGP from ClinVar PMID:14967777; IAGP from ClinVar PMID:31965079
- PLA2G6 (phospholipase A2 group VI): IAGP from ClinVar PMID:18414213
- MT-ND6 (mitochondrially encoded NADH dehydrogenase 6): IAGP from ClinVar PMID:25741868; IAGP from ClinVar PMID:32906214
- SLC52A2 (solute carrier family 52 member 2): IAGP from ClinVar PMID:22864630
- MCCC2 (methylcrotonyl-CoA carboxylase subunit 2): IAGP PMID:11170888
- NOS2 (nitric oxide synthase 2): EXP from CTD PMID:16157314
- TMEM70 (transmembrane protein 70): IAGP from ClinVar PMID:17576681
- MT-TA (mitochondrially encoded tRNA alanine): IAGP from ClinVar PMID:14569122; IAGP from ClinVar PMID:16476954; IAGP from ClinVar PMID:32906214
- MT-CO3 (mitochondrially encoded cytochrome c oxidase III): IAGP from ClinVar PMID:11063732
- MT-TP (mitochondrially encoded tRNA proline): IAGP from ClinVar PMID:32419253
- SURF1 (SURF1 cytochrome c oxidase assembly factor): IAGP from ClinVar PMID:10443880; IAGP from ClinVar PMID:12515039
- MECR (mitochondrial trans-2-enoyl-CoA reductase): IAGP from ClinVar PMID:17576681
- MYBPC3 (myosin binding protein C3): IAGP from ClinVar; IAGP from ClinVar PMID:12788380
- NOL3 (nucleolar protein 3): EXP from CTD PMID:19139834
- MRPL39 (mitochondrial ribosomal protein L39): IAGP from ClinVar; IAGP from ClinVar PMID:25741868
- DARS2 (aspartyl-tRNA synthetase 2, mitochondrial): IAGP from ClinVar PMID:23216004; IAGP from ClinVar PMID:25741868
- AARS2 (alanyl-tRNA synthetase 2, mitochondrial): IAGP from ClinVar PMID:21549344; IAGP from ClinVar PMID:25741868
- POLG (DNA polymerase gamma, catalytic subunit): EXP from CTD PMID:18716558; IAGP from ClinVar; IAGP from ClinVar PMID:11431686; 9 more
- COX4I1 (cytochrome c oxidase subunit 4I1): IAGP from ClinVar PMID:25741868
- MT-ND4 (mitochondrially encoded NADH dehydrogenase 4): IAGP from ClinVar; IAGP from ClinVar PMID:14581685
- MT-ND5 (mitochondrially encoded NADH dehydrogenase 5): IAGP from ClinVar; IAGP from ClinVar PMID:11102991; IAGP from ClinVar PMID:12736867; 4 more
- NDUFA6 (NADH:ubiquinone oxidoreductase subunit A6): IAGP from ClinVar PMID:30245030
- NDUFB7 (NADH:ubiquinone oxidoreductase subunit B7): IAGP from ClinVar PMID:25741868
- MT-TM (mitochondrially encoded tRNA methionine): IAGP from ClinVar PMID:32906214
- GFER (growth factor, augmenter of liver regeneration): IAGP from ClinVar PMID:25741868
- RMND1 (required for meiotic nuclear division 1 homolog): IAGP from ClinVar PMID:24033266; IAGP from ClinVar PMID:25741868; IAGP from ClinVar PMID:27412952
- TP53 (tumor protein p53): EXP from CTD PMID:30673822
- ECHS1 (enoyl-CoA hydratase, short chain 1): IAGP from ClinVar PMID:25741868
- KIF1A (kinesin family member 1A): IAGP from ClinVar PMID:25741868
- TUFM (Tu translation elongation factor, mitochondrial): IAGP from ClinVar PMID:25741868
- SPG7 (SPG7 matrix AAA peptidase subunit, paraplegin): IAGP from ClinVar PMID:21623769
- MRPS22 (mitochondrial ribosomal protein S22): IAGP from ClinVar PMID:25741868
- MPV17 (mitochondrial inner membrane protein MPV17): EXP from CTD PMID:18818194
- OXA1L (OXA1L mitochondrial inner membrane insertase): IAGP from ClinVar PMID:30201738
- TRIT1 (tRNA isopentenyltransferase 1): IAGP from ClinVar PMID:25741868
- MT-TN (mitochondrially encoded tRNA asparagine): IAGP from ClinVar PMID:10332045; IAGP from ClinVar PMID:23696415
- MT-TF (mitochondrially encoded tRNA phenylalanine): IAGP from ClinVar PMID:32419253
- MT-TL2 (mitochondrially encoded tRNA leucine 2 (CUN)): IAGP from ClinVar; IAGP from ClinVar PMID:10332036; IAGP from ClinVar PMID:14581685; 3 more
- ESR1 (estrogen receptor 1): EXP from CTD PMID:30673822
- TMEM126B (transmembrane protein 126B): IAGP from ClinVar PMID:25741868
- MT-TK (mitochondrially encoded tRNA lysine): IAGP from ClinVar PMID:12737626; IAGP from ClinVar PMID:12784281; IAGP from ClinVar PMID:28729369; 3 more
- MT-RNR1 (mitochondrially encoded 12S RNA): IAGP from ClinVar PMID:20100600
- PDHX (pyruvate dehydrogenase complex component X): IAGP from ClinVar PMID:25741868
- COQ8B (coenzyme Q8B): IAGP from ClinVar PMID:25741868
- TTC19 (tetratricopeptide repeat domain 19): IAGP from ClinVar; IAGP from ClinVar PMID:25741868
- ACO2 (aconitase 2): IAGP from ClinVar PMID:25741868
- C1QBP (complement C1q binding protein): IAGP from ClinVar PMID:25741868
- NDUFS1 (NADH:ubiquinone oxidoreductase core subunit S1): IAGP from ClinVar; IAGP from ClinVar PMID:25741868
- FOXRED1 (FAD dependent oxidoreductase domain containing 1): EXP from CTD PMID:20818383; IAGP from ClinVar
- MT-CYB (mitochondrially encoded cytochrome b): IAGP from ClinVar; IAGP from ClinVar PMID:10502593; IAGP from ClinVar PMID:11047755; 2 more
- OPA1 (OPA1 mitochondrial dynamin like GTPase): IAGP from ClinVar PMID:17722006
- MT-CO2 (mitochondrially encoded cytochrome c oxidase II): IAGP from ClinVar PMID:14733964
- MT-TS1 (mitochondrially encoded tRNA serine 1 (UCN)): IAGP from ClinVar PMID:10094190; IAGP from ClinVar PMID:14605505
- MT-TI (mitochondrially encoded tRNA isoleucine): IAGP from ClinVar; IAGP from ClinVar PMID:12767666
- CADM1 (cell adhesion molecule 1): EXP from CTD PMID:30673822
- COQ8A (coenzyme Q8A): IAGP from ClinVar PMID:25741868
- CASP8 (caspase 8): EXP from CTD PMID:30673822
- VARS2 (valyl-tRNA synthetase 2, mitochondrial): IAGP from ClinVar PMID:25741868
- MT-TE (mitochondrially encoded tRNA glutamic acid): IAGP from ClinVar PMID:12393175; IAGP from ClinVar PMID:17266923
- MT-TW (mitochondrially encoded tRNA tryptophan): IAGP from ClinVar PMID:10762520; IAGP from ClinVar PMID:19809478
- NUBPL (NUBP iron-sulfur cluster assembly factor, mitochondrial): EXP from CTD PMID:20818383
- SYT1 (synaptotagmin 1): IAGP from ClinVar PMID:15456828
- MT-TL1 (mitochondrially encoded tRNA leucine 1 (UUA/G)): IAGP from ClinVar PMID:10660592; IAGP from ClinVar PMID:10799437; IAGP from ClinVar PMID:11335700; 7 more
- NDUFS4 (NADH:ubiquinone oxidoreductase subunit S4): IAGP from ClinVar PMID:10944442
- MT-TC (mitochondrially encoded tRNA cysteine): IAGP from ClinVar PMID:31965079
- DGUOK (deoxyguanosine kinase): IAGP from ClinVar PMID:25741868 | susceptibility, IAGP PMID:11687800
- MT-ATP6 (mitochondrially encoded ATP synthase 6): IAGP from ClinVar; IAGP from ClinVar PMID:11198506; IAGP from ClinVar PMID:16217706; 6 more

Genes annotated directly: IAGP from ClinVar (12):
- ATG12 (autophagy related 12)
- ATP5F1A (ATP synthase F1 subunit alpha)
- DNM1L (dynamin 1L)
- FANCI (FA complementation group I)
- HIBCH (3-hydroxyisobutyryl-CoA hydrolase)
- MT-CO1 (mitochondrially encoded cytochrome c oxidase I)
- MT-ND2 (mitochondrially encoded NADH dehydrogenase 2)
- MT-ND4L (mitochondrially encoded NADH 4L dehydrogenase)
- NARS2 (asparaginyl-tRNA synthetase 2, mitochondrial)
- NDUFS7 (NADH:ubiquinone oxidoreductase core subunit S7)
- PHKB (phosphorylase kinase regulatory subunit beta)
- SEC23B (SEC23 homolog B, COPII component)

Further genes annotated to more specific terms (266):
CRLS1, TIMM50, MRPS34, NDUFS6, COX10, LOC130067861, NCAPH2, COA3, RP1, LOC130067862, ETFDH, HTRA2, PDHA1, KGD4, NDUFA11, CYC1, HSPD1, CISD2, AQP4, UQCRC2, BCS1L, NDUFA1, ETFB, COQ5, NDUFB3,
ATP5MK, SARDH, NDUFAF1, POLG2, DNAJC30, FDXR, COQ9, BAP1, LOC112529895, TIMMDC1, TAMM41, MIPEP, TSC2, MT-TR, FBXL4, IKZF5, GTPBP3, MRPL44, PDP1, SLC3A1, PTCD3, TRMT10C, MRPS28, NRAP, GATC,
SUCLA2, RPE65, PNPT1, LIPT2, FLAD1, SAMHD1, UQCC2, SFXN4, MSTO1, SDHD, CPS1, MTO1, NDUFS3, COX15, MRPS7, COX18, APOA4, RRM1, PODXL, PTPMT1, ATP5PO, TOP3A, EPHX1, RRM2B, PDSS1,
NFS1, NDUFA2, TCIRG1, PET100, NDUFAF3, TRMU, ERCC8, UQCRQ, COX6A2, NDUFC2, TXN2, POLRMT, CAMKMT, IL1A, MT-TD, NDUFAF4, NDUFB11, PREPL, ELAC2, NDUFA9, COQ4, SLC25A10, NDUFAF5, PYROXD2, ATP5F1B,
SCO2, GATB, ETHE1, MRPS25, WFS1, ADCK2, TACO1, PET117, SHMT2, E4F1, RDH12, TEFM, FMC1, QRSL1, PARL, TPK1, TNF, EYA1, OSBPL7, SLC19A3, ABCA2, COX16, ATP6V0A4, TARS2, LOC125371495,
FASTKD2, SLC25A12, ABCA3, COX14, LRPPRC, MRPL12, MARS2, COA8, PPM1B, SOD1, MRPL3, MSH6, ACADVL, RYR1, BOLA3, MTRFR, ISCA1, ATP5F1D, MT-TQ, SUCLG2, LYRM7, MRPS14, SDHC, FARS2, LIG3,
DLD, IBA57, FDX2, FXN, SERPINA1, LOC126806807, ATPAF2, PDSS2, MFN2, CPT2, VDAC1, THAP1, DCC, GUK1, MT-ATP8, KIAA0586, TIMM22, PPA2, SDHAF1, TKFC, COX8A, ARID1B, C2orf69, ETFA, MRPS16,
PRKN, SDHA, MRPL49, PDHB, PRORP, MADD, COX5A, COA6, TYMP, CC2D2A, COX10-DT, COQ7, MT-TG, TH, GCSH, APTX, NSUN3, LIPT1, AIFM1, NFU1, MRPS23, TIMM8A, GFM2, RNASEH1, IL6,
SLC25A3, NDUFAF2, COX11, CHCHD10, TFAM, RPGRIP1, VPS13D, ATP5F1E, NDUFS2, NDUFV2, PRICKLE3, NDUFA12, DLAT, COXFA4, MPC1, TRMT5, CFTR, MIEF2, ROBO3, MRPS2, COX6B1, COQ6, AGTR1, PMPCB, ACAD9,
NDUFB10, CIAO1, TSFM, UQCRB, ZMYM2, FBN2, SUCLG1, ACADL, IARS2, SLC25A26, MTFMT, PPARGC1A, COA5, NDUFS8, SLIRP, UQCC3, LYRM4, MFF, LRAT, CARS2, SERAC1, LARS2, MRM2, NDUFA10, DNA2,
MICOS13, PRICKLE2, NDUFV1, GFM1, NDUFB9, POLR3A, SDHB, SLC25A21, NDUFA13, NDUFB8, PC, ISCA2, PNPLA8, IL1B, PCK2, RCBTB2

Disease: mitochondrial metabolism disease
An inherited metabolic disorder that involves mitochondrial metabolism dysfunction.
Identifier: DOID:700
Synonyms: Mitochondrial Disease; mitochondrial diseases; Mitochondrial Disorder; Mitochondrial Disorders; Mitochondrial Electron Transport Chain Deficiencies; Mitochondrial Respiratory Chain Deficiencies
Parent terms: is a inherited metabolic disorder
Child terms with annotated genes: Bjornstad syndrome (1); coenzyme Q10 deficiency disease (12); deafness-dystonia-optic neuronopathy syndrome (2); Pearson syndrome (1); combined oxidative phosphorylation deficiency (61); multiple acyl-CoA dehydrogenase deficiency (7); mitochondrial complex I deficiency (53); mitochondrial complex II deficiency (4); ethylmalonic encephalopathy (1); hypomyelinating leukodystrophy 4 (2); hypotonia-cystinuria syndrome (4); mitochondrial DNA depletion syndrome (35); multiple mitochondrial dysfunctions syndrome (11); neurodevelopmental disorder with cardiomyopathy, spasticity, and brain abnormalities (1); neonatal severe encephalopathy with lactic acidosis and brain abnormalities (1); neurodevelopmental disorder with ataxia and brain abnormalities (1); mitochondrial Parkinson's disease (5); very long chain acyl-CoA dehydrogenase deficiency (2); developmental and epileptic encephalopathy 39 (1); mitochondrial pyruvate carrier deficiency (1); HMG-CoA synthase 2 deficiency (1); Wolfram syndrome 2 (1); mitochondrial complex III deficiency (12); mitochondrial complex V (ATP synthase) deficiency (10); sensory ataxic neuropathy, dysarthria, and ophthalmoparesis (5); optic atrophy 1 (2); GRACILE syndrome (2); sarcosinemia (1); Friedreich ataxia (3); pyruvate decarboxylase deficiency (8); pyruvate carboxylase deficiency disease (2); cytochrome-c oxidase deficiency disease (91); Leber hereditary optic neuropathy (30); HYPERMETABOLISM DUE TO UNCOUPLED MITOCHONDRIAL OXIDATIVE PHOSPHORYLATION 2 (1); Deoxyguanosine Kinase Deficiency (3); Mitochondrial Cardiomyopathy (5); Carnitine Palmitoyltransferase II Deficiency, Lethal Neonatal (1); Childhood Myocerebrohepatopathy Spectrum (1); Cowden-Like Syndrome (1); Mitochondrial Cytopathy (101); Mitochondrial Phosphate Carrier Deficiency (1); Spinocerebellar Ataxia with Epilepsy (1); Succinate-Coa Ligase Deficiency (2); Noninsulin-Dependent Diabetes Mellitus with Deafness (3); Late-Onset Carnitine Palmitoyltransferase II Deficiency (1); Leukoencephalopathy with Brainstem and Spinal Cord Involvement and Lactate Elevation (1); Encephalopathy due to Defective Mitochondrial and Peroxisomal Fission (3); carbamoyl phosphate synthetase I deficiency disease (2)
